Organism: Mus musculus
Source: TFLink, small- and large-scale evidence

Targets (9):
Gprin1, Scrt1, Gm10717, Tex14, Eapp, Gtf3c6, Gm21738, Gm10722, Gm11168

Transcription factor: Smyd5 (SET and MYND domain containing 5)
